Organism: Mus musculus
Source: miEAA, miRTarBase mature

microRNAs (5):
- mmu-miR-466m-3p
- mmu-miR-3093-5p
- mmu-miR-3102-3p
- mmu-miR-466o-3p
- mmu-miR-466f-3p

microRNA set: Taf7
